Organism: Drosophila melanogaster
Source: FlyBase gene groups

Members (16):
AlaRS alpha-PheRS ArgRS AsnRS AspRS beta-PheRS CysRS GlnRS GluProRS IleRS LeuRS MetRS SerRS TrpRS TyrRS ValRS

Gene group: Cytoplasmic aminoacyl-trna synthetases (AARS-C)
Identifier: FBgg0000390
Parent terms: subgroup of Aminoacyl-trna synthetases (AARS)
